CAMTA2 (calmodulin binding transcription activator 2)
Homo sapiens, ChEA3 tissue library, urinary

Content: genes co-expressed with the factor in samples of this tissue

Co-expressed genes (300):
ZSWIM8, PPP1R9B, PPP2R5B, R3HDM2, ZNF710, CSNK2A3, FLRT1, PGAM2, WDTC1, NCOR1P1, RBBP4P2, GLUD2, HMGB3P20, THRA, MINK1, RP11-330M2.4, SLC22A4, PTENP1, KRT8P46, RNF126P1, FAM27E2, RP11-264F23.1, RNF123, DNAJB12, AHCYP8,
PABPC1P4, PFN1P10, PPP1R2P6, RP11-1036E20.7, IQSEC2, NEURL4, RAB3A, NDST2, RP11-730G20.2, MATN1, RP11-128B16.5, SMG6, UBE2L4, CACFD1, MGAM2, PRKXP1, SLC12A5, WDR81, RPL37AP8, ST13P10, CSPG4P13, TTC36, FURIN, RP11-574E24.3, RP11-112J1.3,
ADHFE1, RPL23AP65, KHDRBS2, CTD-2574D22.6, EIF4BP6, ZHX3, PITPNM2, TMEM229A, YPEL3, EXOC3L4, PABPC1L2A, RBM8B, MYO18A, NR1D1, PTMAP2, GABARAPL1, ACSM1, BRWD1P2, KRT18P4, RP11-80H5.5, AC114737.3, PZP2P, HLA-F, KRT73, TTC4P1,
HSD17B6, DHH, VPS52, NEDD8-MDP1, TUBAP2, RPLP0P6, RAI2, CCDC13, CTC-512J14.7, MED28P7, ACTBP11, WNK4, RP11-241F15.9, GPS2, GRIP2, RP11-295H24.3, PTBP1P, C2CD2L, IGFBP7, AC104389.32, BAIAP2L2, NUTF2P6, RAP1BP1, RAP1AP, HNRNPH1P2,
GSTT2B, HDAC5, SERPINH1P1, RP11-386M24.4, NTF3, SLC6A17, HNRNPUP1, NPM1P43, ZFP92, RP6-218J18.2, DEF8, WASF4P, ACTBL2, EEF1B2P2, RP11-77P16.1, RP3-437C15.1, RP11-92C4.4, RP4-803A2.1, RP13-75G22.1, ANP32BP3, RIOK3P1, CSNK1A1L, ACTR3P3, RP11-641A6.5, RP11-23F23.3,
TMED10P1, AC108039.1, FTH1P16, AC005795.1, R3HDM2P2, PROS2P, AC114755.4, RPS4XP3, RP11-388B24.4, CTB-85P21.1, MTHFD1P1, CAP1P2, PRR13P4, RP11-39C10.1, RP11-129H15.4, RP11-157J24.1, RP11-215P8.1, NUCKS1P1, HMGN2P40, RPL10L, AC017079.3, PLEKHA3P1, CTA-714B7.4, LGMNP1, RP11-313E4.1,
POTEJ, RP11-759L5.2, HNRNPA1P46, RP11-329A14.2, HNRNPH1P3, POTEKP, RP11-12A20.7, GOLM2P1, RP11-438L7.3, AC002056.3, ARL2BPP2, UBBP1, RP11-524L6.2, CLIC4P1, GRK6P1, GPHN, RP11-30M20.1, RPSAP28, RP11-32B5.1, RANP3, RP11-1217F2.1, RPS16P9, NPM1P6, RP11-672L10.5, PGK1P2,
RP4-580O19.2, EIF5P1, PFN1P1, DHX9P1, RPL18P13, PGAM1P2, ACTG1P21, RPSAP31, RP1-146I3.1, DPH3P1, OPLAH, RPL29P24, AC068137.13, HNRNPA1P18, RP11-286H14.4, UBBP4, RP3-432I18.1, RPS4XP17, NXPE4, DYNLL1P3, RP11-618P17.4, HSPA1L, HNRNPA1P43, RP11-305L7.5, AC079305.5,
UBBP3, AC005077.7, RP11-603B24.2, CLUHP6, MTRNR2L13, TNPO1P3, CTD-2061E19.1, RP11-389O22.4, RP11-204K16.1, B3GNT2P1, NUS1P1, RP11-343B5.1, RPL7AP38, RPL17P51, EIF4A1P10, DNAJB1P1, SEPTIN7P8, RP11-567G24.1, ST13P18, AC111200.7, RP11-549B18.3, RP11-296A18.5, RP11-214N15.5, PTMAP1, BTF3L4P3,
PTP4A1P2, RP5-934G17.6, AC104076.2, RPLP1P11, HS6ST1P1, RP11-51O6.1, RP11-147K6.2, EEF1A1P27, ALDOAP2, AC099535.4, RPS8P3, RP11-416L21.2, RANP4, RPL36AP6, ALDOAP1, RP11-307I14.2, MAN2A2, ABCF2P1, RP5-836E8.1, UBA52P6, GAPDHP63, VTI1BP1, TRIM34, YWHAQP7, CTD-2102P23.1,
CTC-756D1.1, HSP90B2P, RPS23P7, RP4-791C19.1, EIF4ENIF1, AC009502.1, RP11-1012A1.7, NAA60, RP11-490K7.1, RPS7P6, CDV3P1, KLF9, NPM1P8, RPL7P5, RP11-229A12.2, RP5-837J1.1, RP11-166J22.1, ACSM5P1, BMPR1AP1, SDC4P, RP1-136J15.5, RP3-486I3.4, PFN1P11, NPM1P49, PRPF38AP1,
COX6CP16, CTD-2122P11.1, RP6-29D12.3, RPS4XP21, ARL6IP1P1, CBX3P4, ANP32BP1, CHCHD3P3, RPL35P5, RPL34P33, TUBB4BP7, IMMTP1, RP11-126D17.1, HNRNPA3P2, EIF4BP7, RP1-182O16.1, TMIE, RPS17P2, RP11-585F1.8, CHCHD4P4, HSP90AB6P, RP11-676M6.1, SUCLA2P3, AFG3L2P1, RP11-804H8.5
